Organism: Homo sapiens
Source: DSigDB
Evidence: PubChem bioassay activity

Targets (9):
- AHR (aryl hydrocarbon receptor): AhR Potency (uM) 21.1317 uM; AhR Potency (uM) 21.1557 uM; Potency 23.7371 uM
- ALDH1A1 (aldehyde dehydrogenase 1 family member A1): Potency 7.9433 uM
- BAZ2B (bromodomain adjacent to zinc finger domain 2B): Potency 50.1187 uM
- HBB (hemoglobin subunit beta): Potency 3.1623 uM; Potency 6.3096 uM
- IDH1 (isocitrate dehydrogenase (NADP(+)) 1): Potency 2.5929 uM
- NFE2L2 (NFE2 like bZIP transcription factor 2): Ratio Potency (uM) 3.76207 uM; Potency 4.7362 uM; Potency 7.4972 uM; Ratio Potency (uM) 9.43844 uM
- TDP1 (tyrosyl-DNA phosphodiesterase 1): Potency 18.8375 uM
- TNFRSF10B (TNF receptor superfamily member 10b)
- TP53 (tumor protein p53): Potency 7.9433 uM

Compound: 6-Mercaptopurine
